Disease: Leigh Disease
Species: Homo sapiens
Database: Comparative Toxicogenomics Database
Identifier: MESH:D007888

Marker or mechanism genes (5):
- ECHS1 (enoyl-CoA hydratase, short chain 1): PMID 25125611, 26099313
- NDUFS3 (NADH:ubiquinone oxidoreductase core subunit S3): PMID 14729820
- NDUFS4 (NADH:ubiquinone oxidoreductase subunit S4): PMID 11181577
- SURF1 (SURF1 cytochrome c oxidase assembly factor): PMID 16765830
- TACO1 (translational activator of cytochrome c oxidase I): PMID 19503089
